Organism: Mus musculus
Source: Alliance of Genome Resources curated wild-type expression
Aspect: anatomical structure
Further genes annotated only to more specific terms: 5047

Genes expressed here (181):
- Abcg2: (TS19, immunohistochemistry) PMID:21073982
- Acsl5: (TS23, RNA in situ) PMID:21267068
- Acvr1b: (TS20, RNA in situ) PMID:7577669
- Aff3: (TS19, RNA in situ) PMID:24763282
- Akr1c6: (TS23, RNA in situ) PMID:21267068
- Aldh1a2: (TS20, RNA in situ) PMID:9106168; (TS21, RNA in situ) PMID:9106168
- Arf4: (TS23, RNA in situ) PMID:21267068
- Arid5b: (TS13, RNA in situ) PMID:11404092
- Arl6 (ADP-ribosylation factor-like 6): (TS20, RNA in situ) PMID:27170093; (TS21, RNA in situ) PMID:27170093
- Arnt: (TS21, RNA in situ) PMID:11025203; (TS27, RNA in situ) PMID:12502753
- Atrx: (TS19, RNA in situ) PMID:21672208; (TS20, RNA in situ) PMID:21672208; 1 more
- Axin1: (TS22, RNA in situ) PMID:15042511
- Axin2: (TS27, RNA in situ) PMID:15042511
- AY074887: (TS27, western) PMID:16963447
- Baalc: (TS18, immunohistochemistry) PMID:15749074
- Barx1: (TS17, RNA in situ) PMID:16960803
- Barx2: (TS22, RNA in situ) PMID:15728386
- Bmi1: (TS19, immunohistochemistry) PMID:21073982
- Bmp2: (TS21, RNA in situ) PMID:8651889
- Bsg: (TS19, RNA in situ) PMID:9639355; (TS17, RNA in situ) PMID:9639355
- Cdca4: (TS23, RNA in situ) PMID:16546331; (TS22, RNA in situ) PMID:16546331; 1 more
- Cdh1: (TS19, immunohistochemistry) PMID:12761851; (TS20, immunohistochemistry) PMID:8950514
- Ceacam1: (TS17, immunohistochemistry) PMID:8896983
- Cep83: (TS23, RNA in situ) PMID:21267068
- Chd7: (TS22, RNA in situ) PMID:16207732
- Col12a1: (TS28, RNase protection) PMID:10419532
- Ctnna2: (TS22, RNA in situ) PMID:30452639
- Cxcr4: (TS22, RNA in situ) PMID:10479460
- Cyp26a1: (TS19, RNA in situ) PMID:11520679; (TS19, RNA in situ) PMID:9250660; 1 more
- Dach1: (TS23, RNA in situ) PMID:21267068
- Dipk2a: (TS20, RNA in situ) PMID:18651652
- Dkk4: (TS17, RNA in situ) PMID:37435631
- Dlx2: (TS20, RNA in situ) PMID:7687285
- Dpp6: (TS21, RT-PCR) PMID:20817268; (TS28, RT-PCR) PMID:20817268; 6 more
- Dsg1a: (TS22, immunohistochemistry) PMID:11669375
- Dsp: (TS15, RNA in situ) PMID:17576135
- Dusp10: (TS22, RNA in situ) PMID:29445242
- Edar: (TS20, RNA in situ) PMID:11203701; (TS20, RNA in situ) PMID:12972005; 1 more
- Egr1: (TS22, immunohistochemistry) PMID:21595990
- Eif5a: (TS21, immunohistochemistry) PMID:20458750
- Elf3: (TS23, RNA in situ) PMID:21267068
- Epha7 (Eph receptor A7): (TS23, RNA in situ) PMID:8541219; (TS27, RNA in situ) PMID:8541219; 1 more
- Esrp1: (TS15, RNA in situ) PMID:23233200
- Eya1: (TS22, knock-in reporter) PMID:37181748; (TS19, RNA in situ) PMID:9006082; 1 more
- Eya2: (TS19, RNA in situ) PMID:9006082
- F3: (TS19, RNA in situ) PMID:8686734
- Fgf1: (TS20, RT-PCR) PMID:12421715
- Fgf10: (TS20, RT-PCR) PMID:12421715
- Fgf13: (TS20, RT-PCR) PMID:12421715
- Fgf2: (TS20, RT-PCR) PMID:12421715
- Fgf3: (TS20, RT-PCR) PMID:12421715
- Fgf4: (TS17, immunohistochemistry) PMID:28806497
- Fgf7: (TS20, RT-PCR) PMID:12421715
- Fgf8: (TS15, RNA in situ) PMID:11641221; (TS19, RNA in situ) PMID:19732765; 3 more
- Fgfr1: (TS20, RT-PCR) PMID:12421715
- Fgfr2: (TS20, RT-PCR) PMID:12421715
- Fgfr3: (TS20, RT-PCR) PMID:12421715
- Fgfr4: (TS20, RT-PCR) PMID:12421715
- Flrt2: (TS17, RNA in situ) PMID:19635589
- Foxa2: (TS15, RNA in situ) PMID:8187630; (TS14, immunohistochemistry) PMID:9226455; 2 more
- Foxc2: (TS20, RNA in situ) PMID:9545561
- Foxf1: (TS24, RNA in situ) PMID:9486531; (TS21, RNA in situ) PMID:9486531; 2 more
- Foxf2: (TS20, RNA in situ) PMID:14745957
- Foxl1: (TS15, RNA in situ) PMID:8674414
- Frat1 (frequently rearranged in advanced T cell lymphomas): (TS27, knock-in reporter) PMID:10534617
- Frg1: (TS17, RNA in situ) PMID:27234941; (TS17, immunohistochemistry) PMID:27234941
- Fzd5: (TS17, RNA in situ) PMID:18489003
- Gabpa: (TS17, RNA in situ) PMID:15656975; (TS15, RNA in situ) PMID:15656975
- Gabpb1: (TS15, RNA in situ) PMID:15656975; (TS17, RNA in situ) PMID:15656975
- Gad1: (TS23, RNA in situ) PMID:21267068
- Gapdh: (TS18, RNA in situ) PMID:18228199
- Gli1: (TS22, RNA in situ) PMID:22178118; (TS20, RNA in situ) PMID:22178118; 1 more
- Gli2: (TS20, RNA in situ) PMID:22178118; (TS18, RNA in situ) PMID:22178118; 1 more
- Gli3: (TS22, RNA in situ) PMID:22178118; (TS20, RNA in situ) PMID:22178118; 1 more
- Gramd1c: (TS23, RNA in situ) PMID:21267068
- Gsc: (TS13, RNA in situ) PMID:9226455; (TS15, RNA in situ) PMID:9226455
- Gsdmd: (TS23, RNA in situ) PMID:21267068
- Gtf2ird1: (TS13, immunohistochemistry) PMID:12971990
- Hand2: (TS17, RNA in situ) PMID:16960803
- Has1: (TS25, immunohistochemistry) PMID:24057227
- Has2: (TS25, immunohistochemistry) PMID:24057227
- Has3: (TS25, immunohistochemistry) PMID:24057227
- Hdac1: (TS21, RNA in situ) PMID:20979029
- Hdac2: (TS21, RNA in situ) PMID:20979029; (TS16, RNA in situ) PMID:20979029; 1 more
- Hesx1: (TS12, RNA in situ) PMID:9895322
- Hgf: (TS23, immunohistochemistry) PMID:14517989; (TS17, immunohistochemistry) PMID:11836782; 1 more
- Hmga2: (TS21, immunohistochemistry) PMID:30654938
- Hsph1: (TS15, immunohistochemistry) PMID:10378145; (TS17, immunohistochemistry) PMID:10378145
- Irx1: (TS17, knock-in reporter) PMID:28746823
- Isl1: (TS13, immunohistochemistry) PMID:9463347
- Itga6: (TS20, RNA in situ) PMID:8573717
- Itm2a: (TS17, RNA in situ) PMID:25079563
- Kit: (TS20, RNA in situ) PMID:1699718
- Krt6: (TS20, immunohistochemistry) PMID:9786956
- Lamb1: (TS20, RNA in situ) PMID:8359228
- Lbh: (TS15, RNA in situ) PMID:11336496
- Lef1: (TS20, RNA in situ) PMID:7958926
- Lgr4: (TS17, RNA in situ) PMID:24616052
- Lpar2: (TS23, RNA in situ) PMID:21267068
- Lpar4 (lysophosphatidic acid receptor 4): (TS20, RNA in situ) PMID:18924241
- Lrrk1: (TS16, RNA in situ) PMID:23675505
- Lrrtm1: (TS23, RNA in situ) PMID:21267068
- Mab21l2: (TS21, RNA in situ) PMID:10495284; (TS22, RNA in situ) PMID:10495284; 1 more
- Map2k1 (mitogen-activated protein kinase kinase 1): (TS22, immunohistochemistry) PMID:18203667; (TS24, immunohistochemistry) PMID:18203667; 3 more
- Map2k2: (TS23, immunohistochemistry) PMID:18203667; (TS24, immunohistochemistry) PMID:18203667; 3 more
- Mapk1: (TS21, immunohistochemistry) PMID:18203667; (TS22, immunohistochemistry) PMID:18203667; 2 more
- Mapk3 (mitogen-activated protein kinase 3): (TS24, immunohistochemistry) PMID:18203667; (TS22, immunohistochemistry) PMID:18203667; 2 more
- Mest: (TS15, RNA in situ) PMID:9502736
- Met: (TS19, RNA in situ) PMID:8408200
- Midn: (TS19, RNA in situ) PMID:10974535
- Msx1: (TS19, RNA in situ) PMID:1353971
- Msx2: (TS20, RNA in situ) PMID:7577436; (TS18, RNA in situ) PMID:7577436
- mt-Atp6: (TS17, RNA in situ) PMID:21213027
- Myf5: (TS20, RNA in situ) PMID:7958419
- Nhs: (TS22, RT-PCR) PMID:16357105
- Nkx2-3: (TS14, RNA in situ) PMID:12141427
- Nme7: (TS23, RNA in situ) PMID:21267068
- Nnat: (TS13, RNA in situ) PMID:7556909; (TS14, RNA in situ) PMID:7556909
- Nog: (TS17, knock-in reporter) PMID:20727875
- Notch3: (TS15, RNA in situ) PMID:8645602
- Npnt: (TS19, immunohistochemistry) PMID:28345658; (TS19, RT-PCR) PMID:28345658; 1 more
- Nrp2: (TS16, immunohistochemistry) PMID:21924961; (TS18, immunohistochemistry) PMID:21924961
- Osr1: (TS20, RNA in situ) PMID:10473132
- Pax9: (TS20, RNA in situ) PMID:9876178
- Pdgfc: (TS15, RNA in situ) PMID:10960785; (TS20, RNA in situ) PMID:10960785
- Peg3: (TS15, RNA in situ) PMID:9502736
- Pgk1: (TS18, RNA in situ) PMID:18228199
- Pik3r1: (TS22, immunohistochemistry) PMID:18203667; (TS23, immunohistochemistry) PMID:18203667; 2 more
- Pitx1: (TS17, RNA in situ) PMID:16960803; (TS15, RNA in situ) PMID:8755540
- Pitx2: (TS15, RNA in situ) PMID:9026314; (TS13, RNA in situ) PMID:9026314
- Plagl1: (TS15, RNA in situ) PMID:16193498; (TS20, RNA in situ) PMID:16193498; 1 more
- Plet1: (TS15, RNA in situ) PMID:17576135
- Prdm16: (TS22, northern) PMID:17467076; (TS20, northern) PMID:17467076; 1 more
- Prkd3: (TS22, immunohistochemistry) PMID:18439271
- Prpf18: (TS23, RNA in situ) PMID:21267068
- Prrx2: (TS17, RNA in situ) PMID:16960803
- Ptch1: (TS20, RNA in situ) PMID:9876178
- Ptch2: (TS18, RNA in situ) PMID:34979374; (TS18, immunohistochemistry) PMID:34979374
- Pten: (TS24, immunohistochemistry) PMID:18203667; (TS22, immunohistochemistry) PMID:18203667; 1 more
- Rcor2: (TS16, RNA in situ) PMID:11578870
- Rere: (TS21, immunohistochemistry) PMID:33772547
- Robo1: (TS19, RNA in situ) PMID:11520671; (TS20, RNA in situ) PMID:11520671
- Robo2: (TS20, RNA in situ) PMID:11520671; (TS19, RNA in situ) PMID:11520671
- Robo3: (TS13, RNA in situ) PMID:14678835
- Rspo2: (TS17, RNA in situ) PMID:24616052
- Runx2: (TS20, RNA in situ) PMID:15136142; (TS20, RNA in situ) PMID:11969258; 1 more
- Sall1: (TS16, RNA in situ) PMID:11231076; (TS17, RNA in situ) PMID:11231076; 1 more
- Sall3: (TS16, RNA in situ) PMID:11231076
- Satb2: (TS20, RNA in situ) PMID:21089028
- Sema3a: (TS17, RNA in situ) PMID:15604101
- Sema3f: (TS18, immunohistochemistry) PMID:21924961
- Shh: (TS21, RNA in situ) PMID:16935278; (TS20, RNA in situ) PMID:10096602
- Six1: (TS20, RNA in situ) PMID:7720577
- Six6: (TS17, RNA in situ) PMID:10381579
- Slit2: (TS20, RNA in situ) PMID:11520671; (TS17, RNA in situ) PMID:11520671; 1 more
- Slit3: (TS20, RNA in situ) PMID:11520671; (TS19, RNA in situ) PMID:11520671; 1 more
- Slitrk6: (TS21, RNA in situ) PMID:14643680
- Smad2: (TS20, immunohistochemistry) PMID:12799085; (TS17, immunohistochemistry) PMID:12799085; 1 more
- Sox2: (TS19, RT-PCR) PMID:22835638
- Sox9: (TS20, RNA in situ) PMID:25889273
- Sp4: (TS16, RNA in situ) PMID:8660867
- Spred2: (TS21, knock-in reporter) PMID:20882678; (TS19, knock-in reporter) PMID:20882678
- Spry1: (TS20, RNA in situ) PMID:11731251
- Spry2: (TS20, RNA in situ) PMID:11731251
- Spry4: (TS20, RNA in situ) PMID:11731251
- Tacc1: (TS24, immunohistochemistry) PMID:16496324
- Tacc3: (TS21, RNA in situ) PMID:11025203
- Taf10: (TS20, RNA in situ) PMID:12773572
- Tango2: (TS21, RNA in situ) PMID:8268909
- Tbx22: (TS19, RNA in situ) PMID:12412015
- Tbx3: (TS19, RNA in situ) PMID:8853987
- Tent5a: (TS20, RNA in situ) PMID:19740458
- Tfap2a (transcription factor AP-2, alpha): (TS21, RNA in situ) PMID:7555706
- Tgfb2: (TS20, RNA in situ) PMID:1707784; (TS22, RNA in situ) PMID:1707784
- Tgfbr1: (TS17, immunohistochemistry) PMID:9879710
- Tgif2 (TGFB-induced factor homeobox 2): (TS20, RNA in situ) PMID:15749073
- Tle3 (transducin-like enhancer of split 3): (TS20, RNA in situ) PMID:8989517
- Tlx1: (TS17, RNA in situ)
- Twist1: (TS20, RNA in situ) PMID:7958419
- Ufd1: (TS17, RNA in situ) PMID:10024240
- Zfp422 (zinc finger protein 422): (TS20, immunohistochemistry) PMID:12489153

Structure: oral region
Identifier: EMAPA:16262
Parent terms: part of alimentary system
Child terms with annotated genes: stomatodeum (134); oral region gland (2794); future adenohypophysis (138); oral region ectoderm (139); oral region epithelium (1095); oronasal cavity (1); mandibular process (818); oral cavity (24); salivary gland (2781); epiglottis (7); oral region cavity (4); parotid gland (207); sublingual gland (256); submandibular gland (1080); oral mucosa (593); oral epithelium (591); lip (203); jaw primordium (1871); jaw (3788); minor salivary gland (4); oral region mesenchyme (560); palatine gland (2); gingiva (6)
